Organism: Mus musculus
Source: PanglaoDB
Organ: Kidney
Germ layer: Mesoderm

Canonical markers (93):
- Adamts13 (ADAM metallopeptidase with thrombospondin type 1 motif 13)
- Adcy1 (adenylate cyclase 1)
- Adm (adrenomedullin)
- Aif1l (allograft inflammatory factor 1-like)
- Ajuba (ajuba LIM protein)
- Angptl2 (angiopoietin-like 2)
- Arhgap24 (Rho GTPase activating protein 24)
- Bcam (basal cell adhesion molecule)
- Ccn2 (cellular communication network factor 2)
- Cd2ap (CD2-associated protein)
- Cd80 (CD80 antigen)
- Cdh13 (cadherin 13)
- Cdkn1c (cyclin dependent kinase inhibitor 1C)
- Clic5 (chloride intracellular channel 5)
- Col4a3 (collagen, type IV, alpha 3)
- Col4a4 (collagen, type IV, alpha 4)
- Col4a5 (collagen, type IV, alpha 5)
- Coro2b (coronin, actin binding protein, 2B)
- Crb2 (crumbs family member 2)
- Ctnnal1 (catenin alpha like 1)
- Dach1 (dachshund family transcription factor 1)
- Des (desmin)
- Dock1 (dedicator of cytokinesis 1)
- Dock5 (dedicator of cytokinesis 5)
- Dpp4 (dipeptidylpeptidase 4)
- Efnb1 (ephrin B1)
- Ehd4 (EH-domain containing 4)
- Emc2 (ER membrane protein complex subunit 2)
- Emc7 (ER membrane protein complex subunit 7)
- Epb41l5 (erythrocyte membrane protein band 4.1 like 5)
- Etf1 (eukaryotic translation termination factor 1)
- Fat1 (FAT atypical cadherin 1)
- Foxc1 (forkhead box C1)
- Foxc2 (forkhead box C2)
- Foxd1 (forkhead box D1)
- Golim4 (golgi integral membrane protein 4)
- Gprc5a (G protein-coupled receptor, family C, group 5, member A)
- Hspb8 (heat shock protein family B (small) member 8)
- Iqgap2 (IQ motif containing GTPase activating protein 2)
- Itga3 (integrin alpha 3)
- Itgb5 (integrin beta 5)
- Kank1 (KN motif and ankyrin repeat domains 1)
- Lama3 (laminin, alpha 3)
- Lamb2 (laminin, beta 2)
- Lcn2 (lipocalin 2)
- Lmx1b (LIM homeobox transcription factor 1 beta)
- Loxl2 (lysyl oxidase-like 2)
- Lrrc49 (leucine rich repeat containing 49)
- Luc7l2 (LUC7-like 2 (S. cerevisiae))
- Mafb (MAF bZIP transcription factor B)
- Magi2 (membrane associated guanylate kinase, WW and PDZ domain containing 2)
- Mapt (microtubule-associated protein tau)
- Mertk (MER proto-oncogene tyrosine kinase)
- Met (met proto-oncogene, receptor tyrosine kinase)
- Myo1e (myosin IE)
- Myo1d (myosin ID)
- Myoc (myocilin)
- Nebl (nebulette)
- Nlrp3 (NLR family, pyrin domain containing 3)
- Nphs1 (nephrosis 1, nephrin)
- Nphs2 (nephrosis 2, podocin)
- Npr1 (natriuretic peptide receptor 1)
- Npr3 (natriuretic peptide receptor 3)
- Optn (optineurin)
- Pard3b (par-3 family cell polarity regulator beta)
- Plce1 (phospholipase C, epsilon 1)
- Plekhh2 (pleckstrin homology, MyTH4 and FERM domain containing H2)
- Plod2 (procollagen lysine, 2-oxoglutarate 5-dioxygenase 2)
- Podxl (podocalyxin-like)
- Pros1 (protein S (alpha))
- Pth1r (parathyroid hormone 1 receptor)
- Ptpro (protein tyrosine phosphatase receptor type O)
- Qki (quaking, KH domain containing RNA binding)
- Rab3b (RAB3B, member RAS oncogene family)
- Rhpn1 (rhophilin, Rho GTPase binding protein 1)
- Sema3e (sema domain, immunoglobulin domain (Ig), short basic domain, secreted, (semaphorin) 3E)
- Sema3g (sema domain, immunoglobulin domain (Ig), short basic domain, secreted, (semaphorin) 3G)
- Sh2d4a (SH2 domain containing 4A)
- Slc2a4 (solute carrier family 2 (facilitated glucose transporter), member 4)
- Srgap1 (SLIT-ROBO Rho GTPase activating protein 1)
- Sulf1 (sulfatase 1)
- Synpo (synaptopodin)
- Tcf21 (transcription factor 21)
- Tdrd5 (tudor domain containing 5)
- Thsd7a (thrombospondin, type I, domain containing 7A)
- Tns2 (tensin 2)
- Tob1 (transducer of ErbB-2.1)
- Trib2 (tribbles pseudokinase 2)
- Vegfa (vascular endothelial growth factor A)
- Wsb2 (WD repeat and SOCS box-containing 2)
- Wt1 (WT1 transcription factor)
- Zbtb8a (zinc finger and BTB domain containing 8a)
- Zfp91 (zinc finger protein 91)

Other markers (2):
Enpep Ildr2

Cell type: Podocytes
